# MRPL52

Organism: Homo sapiens
Source: Enrichr library BioPlex 2017
Set type: proteins that physically interact with the named protein or belong to its complex
Resource: http://bioplex.hms.harvard.edu/

Genes (10):
- MRPS30 (mitochondrial ribosomal protein S30)
- LUC7L (LUC7 like)
- FGF8 (fibroblast growth factor 8)
- MRPL50 (mitochondrial ribosomal protein L50)
- ZNF2 (zinc finger protein 2)
- RRS1 (regulator of ribosome synthesis 1)
- MRPL12 (mitochondrial ribosomal protein L12)
- MRPL4 (mitochondrial ribosomal protein L4)
- RPS2 (ribosomal protein S2)
- HNRNPA1 (heterogeneous nuclear ribonucleoprotein A1)
